Organism: Mus musculus
Source: Alliance of Genome Resources disease annotations
Evidence codes: IEA electronic annotation; TAS traceable author statement

Associated genes (1):
- Pak3 (p21 (RAC1) activated kinase 3): implicated, TAS (Pak3<tm1.1Rpo>) PMID:31943058 | implicated via orthology, IEA based on PAK3 (Hsa)

Disease: non-syndromic X-linked intellectual disability 30
A non-syndromic X-linked intellectual disability characterized by moderate to severe intellectual disability that has material basis in hemizygous mutation in the PAK3 gene on chromosome Xq23.
Identifier: DOID:0112051
Synonyms: INTELLECTUAL DISABILITY, X-LINKED 30; MRX30; MRX47; XLID30; X-linked intellectual developmental disorder 30; X-linked mental retardation 30
Parent terms: is a non-syndromic X-linked intellectual disability; is a X-linked recessive disease
